NADP biosynthetic process (GO:0006741)
Drosophila melanogaster, FlyEnrichr library GO Biological Process GeneRIF Predicted zscore

Set type: genes predicted for the term from their co-expression with genes already linked to it

Genes (85):
ACC, Acsl, Adh, AkhR, Alas, Aldh, anchor, betaTub97EF, bgm, CG17919, CG6178, cry, CrzR, Cyt-b5, D2hgdh, speck, daw, Desat1, DNaseII, dsb, eas, Efr, Egfr, Eno, fbl,
Fdh, Fmo-2, fon, foxo, Gba1b, Gk1, glob1, GNBP3, Gnmt, Gpdh1, gzl, HDAC6, Idgf4, Idh, Indy, Iris, jar, Lectin-galC1, Lip4, Lpin, LpR1, Lsd-1, Lsd-2, ltl, mAcon1,
Men, Mfe2, mino, modSP, Mtpalpha, Mtpbeta, mxt, Ncc69, nec, Nep4, Nha2, Nurf-38, Oda, Pfas, PGRP-LC, Pink1, PKD, pug, Rab9, Rim2, Sap-r, scu, shf, Shmt, smp-30,
SPE, Spn42Da, Spn42Dd, svp, Tps1, tsl, v, wat, whd, wit
